insulin receptor activity
Bos taurus, Gene Ontology annotations

Combining with insulin receptor ligand and transmitting the signal across the plasma membrane to initiate a change in cell activity.

Identifier: GO:0005009
Synonyms: insulin-activated receptor activity
Parent terms: is a transmembrane receptor protein tyrosine kinase activity; is a protein-hormone receptor activity
Aspect: molecular function
Evidence codes: IBA biological aspect of ancestor; IEA electronic annotation

Genes annotated directly (3):
- IGF1R (insulin like growth factor 1 receptor): enables, IBA
- INSR (insulin receptor): enables, IEA
- INSRR (insulin receptor related receptor): enables, IBA
